Organism: Mus musculus
Source: MSigDB 2026.2.Mm, GO molecular function

Members (10):
- Akr1cl (aldo-keto reductase family 1, member C-like)
- Akr1c21 (aldo-keto reductase family 1, member C21)
- Akr1c18 (aldo-keto reductase family 1, member C18)
- Akr1c6 (aldo-keto reductase family 1, member C6)
- Akr1c14 (aldo-keto reductase family 1, member C14)
- Prxl2b (peroxiredoxin like 2B)
- Akr1c19 (aldo-keto reductase family 1, member C19)
- Akr1c12 (aldo-keto reductase family 1, member C12)
- Akr1c13 (aldo-keto reductase family 1, member C13)
- Akr1c20 (aldo-keto reductase family 1, member C20)

Gene list: GOMF_PROSTAGLANDIN_F_SYNTHASE_ACTIVITY
prostaglandin F synthase activity
Exact source: GO:0047017
